# BLOOD MODULE 1 8 UNDETERMINED

Organism: Homo sapiens
Source: SignatureDB (Staudt laboratory)

Genes (140):
AASDH, AGGF1, AMMECR1L, ARHGAP25, ASF1A, BFAR, BRD8, RESF1, FERRY3, KNSTRN, TEFM, MTNAP1, FSAF1, C21orf91, C2orf42, SIMC1, RIMOC1, TMEM268, CASP2, CBR4, VPS50, TRMT13, CETN3, CIRBP, CLPX, CRNKL1, CTR9, CWF19L2, DBR1, DCAF7, DENND2D, DENND4C, DHX16, DIDO1, EIF2S1, EIF4ENIF1, EPG5, ERCC4, ETNK1, FAM114A2, FPGT, CMTR2, GART, GBP3, GGPS1, GIMAP1, GIMAP4, GIMAP6, GIMAP7, GIMAP8, GIN1, GLS, GPBP1, GTF2A1, GTF2H1, HERC4, HLTF, IFI16, IL16, INTS5, JRKL, KDM5A, KIAA0040, KIFBP, KLHL6, KRCC1, MED11, MED20, MED8, METTL13, MGC27345, MKKS, MORC2, MPHOSPH8, MRPL18, MTO1, NAT1, NCOR1, NFS1, NOL7, NUDCD3, NUP133, OMA1, PAQR8, PDE4DIP, JADE1, PIK3R4, PSME4, PSPC1, PTPRO, PUM2, PURA, PWWP2A, PYGO2, RAB22A, RALA, RBM12, RBM4B, OBI1, RSBN1L, SCYL3, SEC23IP, SEC63, SETX, SLC26A2, SLC35B3, PPP4R3B, SNUPN, SON, SOS1, STK38, STX7, KMT5B, SYNRG, TAF5, TERF2, TEX10, TIA1, TIGD7, TMEM186, TMTC3, TRIM27, TRIM35, TRNT1, EMC2, TXNDC9, USO1, USP19, UTP14C, DCAF1, WDR36, ZC3H13, ZFP64, ZNF189, ZNF200, ZNF202, ZNF232, ZNF260, ZNF45, ZNF721
